Organism: Danio rerio
Source: Gene Ontology annotations (part 2 of 2)
Aspect: cellular component
Further genes annotated only to more specific terms: 402
Evidence codes: EXP inferred from experiment; IBA biological aspect of ancestor; IC inferred by curator; IDA direct assay; IEA electronic annotation; IGI genetic interaction; IMP mutant phenotype; IPI physical interaction; ISS sequence or structural similarity; NAS non-traceable author statement

Genes annotated directly: located in, IEA, continued:
gng10, lplb, osbpl3a, ednrba, arhgap35a, tln2a, rab35a, slc9a2, taok3a, micall2a, gpr132a, drd4-rs, itgb1a, kiaa0319l, tmem127, insra, slc2a13b, rxfp3.3a3, chrnb5b, prkacaa, esyt3, si:dkey-239b22.1, ptprsa, gpr101, inpp4aa,
pcdh1g27, adora1a, ddr2l, slc39a11, rgs7bpb, rpsa, dtna, pcdh1g26, sgcd, slco5a1a, taar14a, or64g2, calcrl2, gnrhr4, kl, wu:fj42b12, slc44a1a, atp11a, kcnip1b, p2ry13, gja10a, zp2.5, kcnq2b, itgb7, zgc:158689,
chrm2b, cdk5r1b, si:dkey-15j16.6, agtr1a, atp2b1a, tgfbr3, kcnma1b, slc47a2.1, si:dkey-15b23.3, hyal2b, cacna1ib, slc6a17, ptprda, or42a5, nitr14b, gcgrb, lrtm1, arhgef25a, cdc42l2, si:ch211-213b8.4, aktip, zp2.6, cacna1ab, abcb6b, hcn1,
or70a8, ncmap, oprk1, mtm1, thy1, hcn2b, kcnt2b, gpr176, gpr45, slc8a2a, snap91a, ace2, si:ch73-193i2.2, or42d1, slc4a11, igflr1, slc8a3, or70a15, slc12a10.2, piezo2b, zp3a.1, or63b1, slc43a2b, or42b1, pde2a,
gpc5c, slc12a4, chrm5b, kcna1a, scn3b, gpc5a, gna14a, adgrb2, oclna, lipib, cav4a, skap1, tln1, taok3b, ccny, sptbn1, htr2ab, plch2b, fras1, rapgef6, cldn10l2, lims2, tmc8, acvr2ab, lipea,
si:rp71-39b20.4, slc16a9a, atp2b2, tmem8b, magi2a, nox4, atp2b1b, kcnab1a, ap2a1, adgrf8, ptprz1a, epha7, trpc7b, slc44a2, tmc6b, mfrp, capn1a, cacna1aa, ezrb, nitr3c, sema6bb, or42a6, lims1, kcna4, or64b1,
epha6, gpa33a, kcnq1.2, cldn18, dmd, olfcg7, myofl, chrm4b, slc4a10b, rimbp2b, si:ch211-207g17.3, ccr8.1, kcnh7a, pcdh1g31, cldn20, nrcamb, sema6ba, or71as1, raf1a, gpr161a, slco1e1, nitr1b, chl1b, erbb4a, alkal2a,
drd2l, osmr, anpepla, or62c2, rnd1a, npffr1l3, pcdh1g1, mdga2a, lrtm2a, LOC100500933, kcnk2b, chl1a, pvrl2l, cav1, or64b4, unc5ca, slc4a2b, si:ch211-12e13.12, jag2a, cacna1hb, prkcdb, prx, si:dkey-30c15.12, kirrel1a, si:ch73-193i22.1,
kcna3a, sc:d0202, cttn, si:ch211-74m13.1, abcc13, nitr10a, slc46a2, taar19n, taar19g, slc16a13, megf10, trpc4a, cdh27, dst, xcr1b.1, si:ch73-266m14.1, ora6, abcb11b, zgc:55558, slc27a6, nitr11a, cdh31, abca5, efr3a, hcn4,
gja13.2, selp, gngt2b, aplnr2, xkr5b, or62a3, gja12.1, melk, abhd6b, adcy3b, kcnq5a, gpr63, arhgap35b, kcnk4b, si:cabz01112025.1, ttc7a, nitr6b, prkar1b, ephb3b, engl, plekha1b, tnfrsf18, kcnv2b, nfasca, kcnb2a,
slc44a1b, washc2c

Genes annotated directly: located in, ISS (14):
actb2, cavin4a, lancl1, miga1, miga2, phlda3, pkd2, popdc1, prom1a, sephs1, slc51a, tmem65, usp12a, zgc:162255

Genes annotated directly: is active in, IBA | located in, ISS; IEA (87):
- trabd2b (TraB domain containing 2B)
- slc16a12b (solute carrier family 16 member 12b)
- opn4.1 (opsin 4.1)
- frmd8 (FERM domain containing 8)
- ccnyl1 (cyclin Y like 1)
- alk (ALK receptor tyrosine kinase)
- tenm3 (teneurin transmembrane protein 3)
- tmem150b (transmembrane protein 150B)
- nrros (negative regulator of reactive oxygen species)
- gprc6a (G protein-coupled receptor, class C, group 6, member A)
- axin1 (axin 1)
- marcksl1a (MARCKS-like 1a)
- slc16a10 (solute carrier family 16 member 10)
- plppr1 (phospholipid phosphatase related 1)
- gpr183a (G protein-coupled receptor 183a)
- slc38a2 (solute carrier family 38 member 2)
- lgr4 (leucine rich repeat containing G protein-coupled receptor 4)
- otop1 (otopetrin 1)
- emp2
- amer1
- gpr4 (G protein-coupled receptor 4)
- znrf3 (zinc and ring finger 3)
- chrna1 (cholinergic receptor nicotinic alpha 1 subunit)
- hycc1 (hyccin PI4KA lipid kinase complex subunit 1)
- slc15a2 (solute carrier family 15 member 2)
- cdc42se2 (CDC42 small effector 2)
- mc4r (melanocortin 4 receptor)
- slc7a6 (solute carrier family 7 member 6)
- alcama (activated leukocyte cell adhesion molecule a)
- xpr1b (xenotropic and polytropic retrovirus receptor 1b)
- amer2
- lmbr1l
- prmt8b (protein arginine methyltransferase 8b)
- eng (endoglin)
- fndc5b (fibronectin type III domain containing 5b)
- gpr22a (G protein-coupled receptor 22a)
- slc38a6 (solute carrier family 38 member 6)
- c5ar1 (complement C5a receptor 1)
- rab13 (RAB13, member RAS oncogene family)
- pi4k2a (phosphatidylinositol 4-kinase type 2 alpha)
- smo (smoothened, frizzled class receptor)
- thsd7aa (thrombospondin, type I, domain containing 7Aa)
- flt4 (fms related receptor tyrosine kinase 4)
- aplnrb (apelin receptor b)
- s1pr1 (sphingosine-1-phosphate receptor 1)
- src (SRC proto-oncogene, non-receptor tyrosine kinase)
- slc7a2 (solute carrier family 7 member 2)
- aplnra (apelin receptor a)
- coro1ca (coronin 1Ca)
- slc41a1 (solute carrier family 41 member 1)
- marcksl1b (MARCKS-like 1b)
- dspa (desmoplakin a)
- opn4a (opsin 4a (melanopsin))
- oxtrb (oxytocin receptor b)
- nras (NRAS proto-oncogene, GTPase)
- lamp5
- taar13c (trace amine associated receptor 13c)
- ltk (leukocyte receptor tyrosine kinase)
- pdgfra (platelet-derived growth factor receptor, alpha polypeptide)
- ttyh3b (tweety family member 3b)
- mfsd2aa (MFSD2 lysolipid transporter A, lysophospholipid a)
- tspan33a (tetraspanin 33a)
- ephb3a (eph receptor B3a)
- nectin3b (nectin cell adhesion molecule 3b)
- slc10a7 (solute carrier family 10 member 7)
- epha4a (eph receptor A4a)
- slc39a10 (solute carrier family 39 member 10)
- grik2 (glutamate ionotropic receptor kainate type subunit 2)
- tlcd2 (TLC domain containing 2)
- slc46a1 (solute carrier family 46 member 1)
- tenm4 (teneurin transmembrane protein 4)
- snap25b (synaptosome associated protein 25b)
- adgrl4 (adhesion G protein-coupled receptor L4)
- pi4k2b (phosphatidylinositol 4-kinase type 2 beta)
- spred2b (sprouty related EVH1 domain containing 2b)
- tmem63c (transmembrane protein 63C)
- krit1 (KRIT1 ankyrin repeat containing)
- pllp (plasmolipin)
- slc16a2 (solute carrier family 16 member 2)
- ttyh2l (tweety homolog 2, like)
- fzd5 (frizzled class receptor 5)
- dspb (desmoplakin b)
- jam3b (junctional adhesion molecule 3b)
- efr3bb (EFR3 homolog Bb (S. cerevisiae))
- oxtra (oxytocin receptor a)
- minar1
- mfsd2ab (MFSD2 lysolipid transporter A, lysophospholipid b)

Genes annotated directly: is active in, IBA (676):
abcg2c, abcg2d, abhd13, abhd17ab, abhd17c, abl2, acbd6, ace, acsl3a, acvr1ba, acvr1bb, acvr1c, acvr2bb, acvrl1, adam10a, adam17a, adcy9a, adgrd2, adgrf3a, adgrf3b, adgrg4b, adipor1a, afdnb, agtrap, ajm1,
amot, amotl1, amotl2a, amotl2b, ankha, ano10a, ano10b, ano8a, ano8b, ano9b, antxr1a, antxr1c, antxr1d, anxa11a, aoc2, apba1a, apba1b, apba2a, apba2b, aplp1, aqp11, arf5, arhgap12a, arhgap15, arhgap17a,
arhgap17b, arhgap27, arhgap44a, arhgef39, arl14, arvcfa, asap1a, atp10a, atp10b, atp6v0a1a, atp6v0a1b, atp6v0a2a, atp7b, atp8b1, atp8b2, atp8b3, atp8b4, atp8b5a, atp8b5b, atp9b, axin2, bace2, baiap3, bckdhbl, bcr,
bin1a, bin1b, blk, bmpr2a, braf, ca14, ca4c, cadm1a, calhm1b, calhm2.2, calhm3, cbarpb, cblc, ccdc141, cd2ap, cd38, cd82a, cdc42ep1b, cdc42ep4b, cdc42ep5, cdc50aa, cerk, chadla, chadlb, chrna10b,
chrna11, chrna2b, chrna4a, chrna8, chrnb2, chrne, chrng, clca5.2, clcn1a, clcn2b, clcn5a, cmtm7, cnga1a, cnga3a, cnga3b, cnga4, cngb3.2, cnksr2b, cnrip1b, cnsta, cntnap1, cntnap3, cntnap5a, cntnap5b, cntnap5l,
coro1cb, coro2aa, coro6, cpne4b, cpne5b, cpne7, cpne8, crfb2, csnk1g1, csnk1g2a, cspg4ba, ctnnd1, cyth4a, cyth4b, dcbld1, dcbld2, deptor, dgkaa, dlb, dnm1b, dock3, dpep1, drd1a, dtnba, dtnbp1a,
edar, eepd1, efr3ba, ehbp1, elfn1a, elfn2a, elfn2b, elmo1, emp3a, enah, enpp7.1, enpp7.2, entpd2a.2, entpd2b, epn1a, epn3b, eps8l1b, eps8l3a, eps8l3b, erbb3a, evla, f3b, f8, fam171a1, flot1a,
flot2a, fndc4a, fndc4b, fpr1, frk, fyna, fynb, gabra1, gabra2a, gabra5, gabra6a, gabra6b, gabrb1, gabrb2a, gabrb3, gabrb4, gabrg1, gabrr1, gabrr2a, gabrr3b, galr2a, galr2b, garnl3, ggt1a, ggt5a,
gpnmb, gpr83, gprc5ba, gprin3b, grapb, gria2a, gria3b, grid1a, grid1b, grid2, grik1a, grik1b, grik3, grik4, grik5, grik6, grin2aa, grin2bb, grin2ca, grm1a, grtp1a, gsg1l2a, gucy2d, gucy2g, has3,
hcst, hephl1a, hmox1a, hmox2b, hsp90ab1, ifngr1, il17rc, il17rd, il17rel, il1rl1, il20ra, inpp5jb, inpp5ka, inpp5kb, irak1, irak3, irs2b, irs4a, irs4b, itpr2, itsn2a, iyd, jam2b, kcnh1b, kcnh5b,
kcnj12a, kcnj12b, kcnj16a, kcnj19a, kcnj19b, kcnj3b, kcnj5, kcnj9, kcnk15, kcnk3a, kcnk3b, kcnk6, kcnn3, kcnn4, lcp1, lhfpl3, lhfpl4b, lhfpl5a, lhfpl5b, lim2.4, lima1b, limd2, llgl1, llgl2, lmbr1,
lpar6b, lrp10, lrp1ab, lrp1ba, lrp2b, lrp3, lrrc3, lrrc3b, lrrc3ca, lrrc4.1, lrrc4.2, lrrc4ba, lrrc4bb, lrrc4cb, lrrc53, lrrn3b, lrrtm1, lrrtm2, lrrtm4l2, lsr, ly75, mag, marchf7, marveld1, matk,
mcamb, megf6b, mfsd12a, mfsd6a, mfsd6b, micall2b, minar1l, mmel1, mmp16b, mmp24, mpp2b, mpp4a, mpp7a, mpz, mpzl1l, mrc2, mst1ra, mxa, mxb, mxc, mxd, mxe, mxf, mxg, mxra5b,
mycbp2, myd88, myo1ca, myo1d, myo1f, myo1g, myo1ha, myo6a, myo6b, nalf2, nectin4b, neo1b, neurl1ab, ninj2, nos1, nox5, npc1, nrp1a, nrxn1a, nrxn1b, nrxn3a, nrxn3b, obsl1b, opn1lw1, opn1lw2,
or30by1, or90b1, or90e2, osbp2a, osbp2b, osbpl1a, osbpl2a, osbpl2b, oscp1b, otomp, pacsin2, pals2b, paqr7a, parm1, patj, pdzd11, pdzd7b, phex, pik3ca, pik3cb, pip4p1a, pip4p1b, pip4p2, pip5k1ab, pip5k1ba,
pip5k1bb, pip5k1ca, pip5kl1, pkp1b, pkp2, pkp3b, pla2r1, plcd1b, plcd3b, plcd4b, pld1a, pld1b, pld2, plekhg6, plp1b, plp2b, plpp1b, plpp3, plppr3a, plppr3b, plppr4b, pls1, pls3, plscr3a, plxnc1,
pmp22a, prex2, prickle1b, prickle2b, prickle3, prrt2, pstpip2, ptena, ptk6a, ptpn5, rab3gap2, rab40b, rab44, ralgdsa, rap1gap2a, rap1gapb, rapgef1a, rapgef1b, rapgef3, rapgef4a, rapgefl1, rasgef1ba, rasgef1bb, rasgrf2a, rasgrp4,
rasl12, reps1, reps2, rerg, rgl1, rgl2, rgs11, rgs12a, rgs12b, rgs14a, rgs9a, rhobtb1, rhobtb2b, rhobtb4, rhoga, rrad, rtbdn, scarb2b, scube2, scube3, sema3aa, sema3ab, sema3b, sema3c, sema3d,
sema3e, sema4aa, sema4ab, sema4d, sema4e, sema4f, sema4gb, sema5a, sema5ba, sema6d, sema7a, sgms2a, sh2b2, sh2b3, sh3d19, shc1, shc2, si:ch1073-165f9.2, si:ch1073-396h14.1, si:ch211-113g11.6, si:ch211-117c9.5, si:ch211-11k18.4, si:ch211-130m23.2, si:ch211-132b12.2, si:ch211-132b12.3,
si:ch211-132b12.6, si:ch211-149e23.4, si:ch211-150o23.3, si:ch211-167j9.5, si:ch211-171h4.6, si:ch211-180f4.1, si:ch211-195b15.7, si:ch211-214p13.3, si:ch211-222f23.6, si:ch211-250n8.1, si:ch211-251b21.1, si:ch211-264f5.6, si:ch211-264f5.8, si:ch211-266g18.10, si:ch211-283g2.1, si:ch211-71m22.1, si:ch211-71m22.3, si:ch211-71m22.5, si:ch73-160i9.1, si:ch73-160i9.3, si:ch73-173p19.2, si:ch73-206d17.1, si:ch73-206p6.1, si:ch73-234b20.5, si:ch73-340m8.2,
si:ch73-352p4.8, si:ch73-383l1.1, si:ch73-40a2.1, si:dkey-117a8.1, si:dkey-119m7.4, si:dkey-172m14.1, si:dkey-204f11.3, si:dkey-211g8.1, si:dkey-222h21.12, si:dkey-228d14.5, si:dkey-238i5.2, si:dkey-23k10.3, si:dkey-258f14.3, si:dkey-34d22.1, si:dkey-42l23.2, si:dkey-42l23.4, si:dkey-42l23.5, si:dkey-42l23.7, si:dkey-49n23.1, si:dkey-6n21.12, si:dkeyp-122a9.2, si:dkeyp-75h12.7, si:dkeyp-97a10.3, si:dkeyp-97e7.9, sidt2,
sipa1l3, skap2, sla1b, slc10a4, slc13a4, slc13a5a, slc16a4, slc16a5a, slc16a6b, slc1a2b, slc1a6, slc20a1a, slc20a1b, slc22a13a, slc22a13b, slc22a23a, slc22a31, slc24a2b, slc26a1, slc26a10, slc26a2, slc26a4, slc26a6.2, slc26a6l2, slc29a2,
slc29a4a, slc29a4b, slc2a11b, slc2a15a, slc30a2, slc30a4, slc31a1, slc38a4, slc38a5a, slc39a5, slc39a8, slc44a4, slc48a1a, slc48a1b, slc4a4b, slc5a12, slc5a3a, slc5a3b, slc5a7b, slc5a8l, slc5a9, slc6a14, slc6a15, slc6a19a.2, slc6a22.1,
slc6a8, slc7a14a, slc7a8a, slc7a8b, slc7a9, snap23.1, snap23.2, snap29, snap47, snx18a, snx9a, snx9b, sorbs2b, sorbs3, sos2, sptan1, sptb, srms, st14, stau2, steap3, steap4, stim1a, stx17, stxbp1a,
styk1a, styk1b, svopa, svopl, syt10, syt11a, syt11b, syt13, syt17, syt1a, syt2a, syt2b, syt3, syt5b, syt6a, syt7a, syt9a, sytl2a, sytl3, sytl5, tbc1d2, tcirg1a, tiam1b, tirap, tjp3,
tlr20.2, tlr20f, tlr21, tlr5a, tlr8b, tm2d1, tm7sf3, tmem100a, tmem116, tmem131l, tmem170b, tmem198aa, tmem198ab, tmem63ba, tmem88b, tmprss4a, tmprss9, tmtopsb, tnfrsfa, tnk1, tpbg1a, tpra1, trhr2, trim23, trpc2a,
trpm1a, trpm4b.1, tsku, tspan1, tspan18b, tspan2b, tspan34b, tspan36, tspan37, tspan7, tspan9b, unm_sa1614, vamp5, vamp7, vcam1a, vldlr, wu:fl23c11, zgc:158427, zgc:162193, zgc:162872, zgc:172136, zgc:77650, zmp:0000000650, zmp:0000000801, zmp:0000001069,
zmp:0000001084

Genes annotated directly: located in, ISS; IEA (100):
abhd2a, abhd2b, ada, adgrg1, adgrv1, adi1, akap19, alkal1, alkal2b, atraid, catip, ccdc25, clasp2, coq8b, cptp, ctnna1, ctnna2, cxadr, cybrd1, dlg1a, dlg2, dstyk, fam168b, fam174b, fer1l6,
fmnl3, got2a, hspa8, ihhb, itprip, jag1b, kcnma1a, lipia, litaf, lmbrd2b, lpcat1, lpcat2, lysmd3, maea, magt1, marchf2, mosmob, mymk, nkd2a, nkd2b, orai1b, otofa, pacc1, park7, pdcd10a,
pdcd10b, perp, prkar1aa, psen1, psenen, ptchd4, rab4b, ranbp9, rangrf, rcc2, rgs8, rpe65a, scamp5a, scrib, selenok, serinc5, shha, shhb, slc12a9, slc17a6a, slc17a6b, slc17a8, slc2a12, slc39a9, slc40a1,
smurf2, sort1a, spire1a, spire2, srgap2, sumo1, tmem106bb, tmem117, tmem120aa, tmem147, tmem151ba, tmem163a, tmem163b, tmem182a, tnfaip8l3, trabd2a, ttc17, vmp1, yap1, zdhhc2, zdhhc20a, zdhhc21, zdhhc5a, zdhhc5b, zgc:63569

Genes annotated directly: is active in, IBA | located in, IEA (616):
si:dkey-246g23.4, chrna9a, adra1d, si:ch211-170d8.8, kcnj10a, raph1a, si:dkey-163m14.6, cckbra, slc43a1a, or55a3, abcc8, olfcq17, slc7a10a, olfck2, olfcg12, slc6a1a, daglb, taar20c1, ntrk1, fat2, adgre14, tnk2a, mark3a, cnnm2b, pcdh1b,
si:ch211-139n6.11, slc22a5, mlnr, lrrc8ab, si:dkey-183c6.7, taar19h, rnf34b, galr1b, atp2b3a, ddr1, taar19s, sstr2a, tlr4al, sdcbp, adra1ab, cnnm4b, lrrc8c, tlr4bb, adgre10, galr1a, lyve1b, entpd8, dscamb, msnb, efna2a,
pxk, pcdh20, taar13b, olfcq15, taar12c, gpr184, slc24a4b, mchr2b, taar14j, olfcd1, cntn1a, taar19u, ptk2ba, rhoaa, slc16a3a, grm1b, xkr6b, oxgr1a.3, adgrb3, ano5b, cckar, fzd4, mtnr1aa, ptafr, olfcd2,
csf1rb, cd9b, abcc6a, olfcg2, si:dkey-247m21.3, taar10b, htr2aa, mertka, efna4, fgfr4, slc19a3a, lin7a, ntrk2b, dpp6b, xkr6a, grin3bb, ache, fat3b, kirrel3b, uts2r4, adora3a.1, mc5ra, anpeplb, kras, eps15l1a,
nmbr, plxna3, ano6, stxbp5a, kitb, si:ch211-238p8.31, s1pr3a, trpc5a, chrm4a, opn1mw4, fgfr1b, nalcn, ttc7b, enpep, olfcq14, tspan33b, cpne1, olfcx1, rapgef2a, tenm1, crhr2, cldn5b, mcoln3b, chrna9b, slc2a1c,
kcnk1b, dchs1a, rgmd, tfa, baiap2a, npr2, dytn, kcnj1a.6, stx1a, adcy6b, slc52a3-2a, ano2b, taar19o, gpr173, gabrd, si:dkey-3k24.8, cldn10b, kdr, grm2a, pth2rb, vipr1a, p2ry11, cldnd, l1camb, pcdh7a,
drd3, avpr2ab, fer, s1pr3b, rxfp2l, slc6a6a, fat1b, nmur1a, kcnk20, taar12e, cldng, adcy2b, adgrb1a, rap1ab, sytl1, taar14h, si:zfos-323e3.4, taar19a, adora1b, rhoub, nmur1b, plxnb3, lamp1b, taar14e, trip10a,
dock4b, gpr37a, olfcq9, neurl1aa, npbwr2b, cmklr2, si:dkey-70p6.1, npr1b, htr6, adcy7, htr7c, gpr61, si:dkey-211g8.6, ephb2b, slc24a3, mcoln3a, atp1a3a, cmklrl2, taar19p, slc2a9l1, or30bx1, mc5rb, acap2a, si:ch211-133l11.10, jph1a,
rasgrp2, olfck3, tgfbr2l, rab3b, pik3cg, olfcg3, tmc2b, plxna2, dtnbb, tjp2a, taar20b, crhr1, slc52a3-2b, slc7a10b, chrm3a, taar15, olfcs2, plppr2b, si:dkeyp-120h9.1, olfcq19, grpr, pkd1b, s1pr4, cd44a, si:rp71-17i16.5,
slc7a3a, ror1, taar19t, hrh2a, ano11, chrnb4, p2ry8, si:dkey-163m14.2, celsr1a, rhoj, taar19d, lingo1b, olfcq10, add1, olfcg6, rhcgb, ankrd13b, spred2a, diras1b, adra1aa, kcnk10b, cldn15lb, epha4l, pstpip1a, exoc1,
itsn1, ralgps1, xkr8.4, olfcg4, olfcq5, trpv4, olfcg9, cltrn, htr5aa, cldn2, ehd2a, gsg1l, grin3ba, ptgir, taar14d, drd4a, slc2a11a, pcdh2a9, abcc6b.2, lpar2b, rhoh, pdgfrb, cntn3b, celsr1b, olfcj1,
slc7a5, htr4, slc2a1b, slc7a1a, si:ch211-51c14.1, olfcq12, adgre5b.3, plcd3a, drd5b, olfcd3, jph3b, ngfra, taar14f, vaspb, si:ch73-90p23.1, dpp6a, ehd3, or40a1, olfcq13, glra4a, si:dkey-206f10.1, slc19a2, slc19a1, si:dkey-216e24.9, olfck1,
opn1mw3, ptger4b, nlgn3a, ltb4r2a, f2r2.2, cd9a, alpl, dgkzb, epha2b, trpc3, syk, ankrd13a, plxna1a, otop2, taar12a, ttyh1, il17ra1a, slc10a1, rap2aa, pacsin1b, rasgrf2b, cldn26, taar19m, slc7a11, olfch1,
slc52a3-1, pi4kaa, pacsin1a, taar12h, olfcq3, si:dkey-172j4.3, veph1, kcnj15, ddr2a, olfcu1, rgs7a, bdkrb1, igf1rb, nrn1a, cnnm1, tacr2, gpr18, olfcg1, cntn3a.2, mchr1a, fat1a, efna5a, trhrb, mtnr1bb, ankrd13d,
ltb4r2b, cd34, mfsd2b, or55a1, olfcq2, baiap2l2b, abcg4a, cldn31, adrb3a, cldn23.1, ddr2b, ano5a, ntrk3a, kcnk9, ednrab, ror2, opn1sw2, rab3c, cldnf, taar12g, or55d1, osbpl3b, si:ch211-231m23.4, gpr174, cdc42se1,
kcnj1a.3, diras2, cd151, slc6a2, si:ch211-266g18.6, gpr183b, jph3a, gpbar1, csf1ra, slc4a7, aqp8b, npy1r, taar14l, olfcg5, gcgra, gpr37b, rap1b, adgre5b.2, add3b, rhoab, pcdh7b, taar19q, opn1mw2, unc5a, s1pr5a,
mrasb, plppr5a, si:dkey-211g8.9, plxna4, kirrel1b, kcnj1a.2, htr1fa, si:ch211-132f19.7, plxnb1a, avpr2aa, gsg1l2b, si:ch73-233f7.1, rab3da, taar10d, mchr2a, osbpl6, cldn34a, tnk2b, negr1, nradd, cldna, taar19j, ptger2b, olfcr1, nlgn3b,
cysltr3, pkd1a, slc4a2a, dscaml1, tspan10, sytl2b, si:ch73-335l21.1, trpv6, rnf43, taar14g, glp2r, xkr8.2, nkain1, cldn15la, dgki, cldn5c, taar10a, p2ry6, adgre15, rap2ab, alcamb, p2ry1, best1, p2ry2.3, ephb6,
slc24a1, slc7a3b, cd180, si:ch211-176g13.8, slc24a4a, ttyh3a, ano7, opn1mw1, pcdh20l, taar10c, cldn10d, olfcq18, ano2a, taar20q, f2rl1.2, stom, or55a2, chrna10a, dgkza, rhbg, pcdh12, kita, nrn1la, olfcg8, calcrlb,
unc5da, si:dkey-63b1.1, gpr55bp, taar16g, cldn7a, cldn23.2, mcoln1a, slc5a6a, pcdh2a1, cyth2, kcnk12l, cldn28, irs1, npbwr2a, cyth1b, gpr37l1a, rhocb, efna3a, olfcq11, gipr, cyth1a, ephb1, adgre5b.1, slc41a2a, slc2a3a,
meltf, cldn19, sstr3a, adcy2a, kctd7, si:ch211-286o17.1, cldn7b, mapkap1, rell1, lrrc8da, cckbrb, htr1aa, lyve1a, mrap2b, slc8a2b, clcn3, kcnj1a.4, mc3r, taar19r, kdrl, si:dkey-96n2.3, cyth3a, kcnj10b, elapor1, ptger3,
best2, aqp10b, slc41a2b, olfcs1, plppr4a, olfcq1, uts2r1, cmklr1l1, f2rl2, stxbp5l, fgfr2, taar12j, adora3a.2, cysltr2a, chrnb5a, fat3a, rxfp2b, olfcb1, olfcq4, trpc6b, mtnr1ba, fgfr3, lgr6, gpr22b, drd7,
mrc1a, tmem81, il1rapl1b, adcy6a, ldlra, gpr135, add2, abcc9, si:ch211-238p8.35, taar14b, avpr2b.1, gpr20, rnf34a, il1rapl1a, sdk1b, grin1b, p2rx3b, tmc5, best4, htr7a, mchr1b, cldnj, hck, taar19b, gpr35.2,
npffr2a, htr2cl2, cdhr1a, ptch2, raph1b, s1pr2, cpne3, mark3b, xkr8.1, taar19l, si:dkey-83h2.2, rab3db, rhoac, pcdh18b, tmem204, celsr3, baiap2l1a, tlr4ba, npy2rl, gpr75, olfcv3, ca4b, gpr85, spred3, oxgr1a.2,
abcc3, neo1a, fnbp1a, yes1, bsg, efnb3a, cntn3a.1, cd44b, glra3, gpr37l1b, htr7d, tyro3, pcdh8.2, baiap2l1b, vmn2r1, piezo1

Genes annotated directly: located in, IEA; ISS (4):
dsc2l, p2rx4a, scn4ab, scn4aa

Genes annotated directly: is active in, IBA | located in, ISS (5):
- ankhb (ANKH inorganic pyrophosphate transport regulator b)
- calhm5.1 (calcium homeostasis modulator family member 5, tandem duplicate 1)
- fcho2 (FCH and mu domain containing endocytic adaptor 2)
- rho (rhodopsin)
- ric8a (RIC8 guanine nucleotide exchange factor A)

Genes annotated directly: is active in, ISS | located in, ISS; IEA (4):
- aldh7a1 (aldehyde dehydrogenase 7 family, member A1)
- flvcr2a (FLVCR choline and putative heme transporter 2a)
- flvcr2b (FLVCR choline and putative heme transporter 2b)
- nectin1a (nectin cell adhesion molecule 1a)

Genes annotated directly: is active in, IBA | located in, IEA; ISS (6):
ek1 ephb4a ephb4b gpc3 tek tmc1

Genes annotated directly: is active in, ISS; IBA | located in, ISS; IEA (4):
- ninj1 (ninjurin 1)
- asic2 (acid sensing ion channel subunit 2)
- efnb2a (ephrin B2a)
- nectin1b (nectin cell adhesion molecule 1b)

Shown not to apply (1):
- lancl1 : located in, ISS

GO term: plasma membrane
The membrane surrounding a cell that separates the cell from its external environment. It consists of a phospholipid bilayer and associated proteins.
Identifier: GO:0005886
Synonyms: cell membrane; cellular membrane; cytoplasmic membrane; plasmalemma
Parent terms: is a membrane; part of cell periphery
Child terms with annotated genes: cornified envelope (2); immunological synapse (1); phagocytic cup (4); external side of plasma membrane (91); cytoplasmic side of plasma membrane (48); lateral plasma membrane (8); extrinsic component of plasma membrane (57); leading edge membrane (52); growth cone membrane (5); sarcolemma (43); cell body membrane (5); sperm plasma membrane (2); plasma membrane region (544); plasma membrane protein complex (310)
